Organism: Mus musculus
Source: SMPDB, Enrichment Map gene sets
Note: members projected from human orthologs

Genes (8):
Bckdha, Dbt, Sds, Pccb, Mmut, Bckdhb, Pcca, Dld

Pathway: Threonine and 2-Oxobutanoate Degradation
Identifier: SMP0000452
